Disease: inherited pseudoxanthoma elasticum
Species: Homo sapiens
Database: GenCC gene-disease validity submissions
Identifier: MONDO:0100091

Genes (1):
- ABCC6 (ATP binding cassette subfamily C member 6): definitive (semidominant, ClinGen) PMID:10811882 PMID:10835643
